Organism: Schizosaccharomyces pombe
Source: Gene Ontology annotations
Aspect: biological process
Evidence codes: IBA biological aspect of ancestor; IEA electronic annotation; ISM sequence model

Genes annotated directly (1):
- tsp0 (tspO-like protein): involved in, IEA

Genes annotated directly: involved in, ISM (9):
SPOM_SPCC584.13, SPOM_SPAC16A10.01, SPOM_SPAPB24D3.02C, SPOM_SPCC794.04C, SPOM_SPAC11D3.08C, SPOM_SPBC15C4.04C, SPOM_SPAC1039.01, SPOM_SPCC74.04, SPOM_SPAC7D4.12C

Genes annotated directly: involved in, IBA (15):
- aat1
- agp3
- avt3
- avt5
- cat1
- dip5
- isp5
- meu22 (amino-acid permease)
- nrg1 (amino-acid permease)
- per1
- put4 (proline transmembrane transporter Put4)
- SPBC460.01c
- SPOM_SPBC1652.02
- SPOM_SPBC359.01 (amino-acid permease)
- SPOM_SPCPB1C11.02 (amino-acid permease)

Further genes annotated to more specific terms (21):
- atg22
- btn1 (battenin CLN3 family protein)
- fnx1
- fnx2
- hem25 (glycine transporter Hem25)
- odc1 (2-oxoadipate/2-oxoglutarate transporter)
- ort1 (carboxylic acid transporter)
- pet801 (mitochondrial carrier, S-adenosylmethionine)
- pet802 (S-adenosylmethionine transporter)
- SPOM_SPAC1399.02 (transporter)
- SPOM_SPAC2E12.03C
- SPOM_SPAC3H1.06C (transporter)
- SPOM_SPAC4C5.03 (multispanning membrane protein, CTNS/PQ domain protein)
- SPOM_SPBC16A3.17C (transporter)
- SPOM_SPBC365.16 (uncharacterized protein)
- SPOM_SPBPB10D8.01 (cysteine transporter)
- SPOM_SPCPB1C11.03 (cysteine transporter)
- stm1 (G-protein-coupled receptor Stm1)
- vba2
- vsb1 (sulfate transporter)
- ymc1 (transporter Ymc1)

GO term: amino acid transmembrane transport
The process in which an amino acid is transported across a membrane.
Identifier: GO:0003333
Synonyms: amino acid membrane transport
Parent terms: is a amino acid transport; is a transmembrane transport
Child terms with annotated genes: aspartate transmembrane transport (1); amino acid transmembrane export from vacuole (5); amino acid transmembrane import into vacuole (5); vacuolar amino acid transmembrane transport (3); proline transmembrane transport (2); amino acid import across plasma membrane (3); L-alpha-amino acid transmembrane transport (17); asparagine transmembrane transport (3); isoleucine transmembrane transport (2); glycine import into mitochondrion (2); basic amino acid transmembrane transport (14)
